PMC9669397-mmc4.xlsx-TSC Down DEGs-ensembl ID
Homo sapiens, Enrichr library Rummagene signatures

Study: PMC9669397
Set type: gene sets mined from supplementary tables of open-access papers
Resource: https://rummagene.com/

Labelled down (1585):
AASS, ABHD12B, ABHD17B, ABI3, ABRAXAS1, ABTB3, ACAP1, ACBD7, ACOX2, ACSBG1, ACTN3, ACVR1C, ADAM11, ADAM23, ADAM33, ADAMTS10, ADAMTS12, ADAMTS13, ADAMTS14, ADAMTS16, ADAMTS19, ADAMTS4, ADAMTS5, ADAMTS8, ADAMTSL2,
ADAP1, ADARB2, ADCY1, ADCY2, ADCY8, ADCYAP1R1, ADD2, ADGRA1, ADGRA2, ADGRB1, ADGRG2, ADGRV1, ADRA2A, ADRA2C, ADSS1, AEBP1, AFF2, AFP, AGBL4, AGMAT, AGMO, AIF1, AIRE, AK4, AK4P3,
AKR1C1, AKR1C2, AKR1C3, AKR1C4, ALDH3A2, ALDOC, ALKAL2, ALMS1, ALPK3, AMBP, AMER3, AMIGO2, AMPH, ANGPTL2, ANK2, ANKRD13B, ANKRD29, ANKRD35, ANKS1B, ANKS6, ANTXR1, AOX1, AP1S2, AP3B2, APBA2,
APELA, APLNR, APOA1, APOB, AQP4, AQP5, AR, ARAP3, ARC, ARHGAP22, ARHGAP33, ARHGAP36, ARHGAP4, ARHGAP9, ARHGDIG, ARHGEF10, ARHGEF10L, ARHGEF15, ARHGEF19, ARHGEF26, ARHGEF6, ARMCX2, ARMCX4, ARMH4, ARRDC4,
ASB5, ASPHD1, ASRGL1, ASTN1, ASTN2, ATCAY, ATOH1, ATP1A2, ATP1B2, ATP6V1G2, ATP8A1, ATP8B2, ATXN7L1, AURKC, AUTS2, B3GALT1, B3GALT5, B3GAT1, B3GNT7, B3GNT9, B4GALT6, BAALC, BARX1, BCL11A, BCL11B,
BCL2L14, BCL6B, BCL7A, BEGAIN, BEND4, BEND5, BEST2, BEX1, BEX2, BICD1, BMERB1, BMP2, BMPER, BOC, BRD3, BRINP1, BRSK1, BRSK2, BSN, BST2, C1QL1, C1QTNF4, C1S, C2CD4C, CA10,
CA11, CA14, CA4, CABLES1, CABP1, CABP7, CACHD1, CACNA1A, CACNA1B, CACNA1D, CACNA1E, CACNA1F, CACNA1G, CACNA2D1, CACNA2D2, CACNB1, CACNB4, CACNG7, CACNG8, CADM3, CADM4, CADPS, CADPS2, CALB1, CALCR,
CALN1, CAMK2N2, CAMK4, CAMKV, CAPN11, CAPN13, CAPN5, CAPRIN2, CARMIL3, CBLN1, CBR3, CBX2, CCDC112, CCDC148, CCDC152, CCDC160, CCDC169, CCDC172, CCDC177, CCDC181, CCDC3, CCDC40, CCDC74A, CCDC74B, CCDC78,
CCDC80, CCDC88A, CCDC92B, CCK, CCL2, CCL26, CCM2L, CCN2, CCN3, CCNA1, CCNJL, CD177, CD248, CD7, CD72, CDH11, CDH2, CDH26, CDH6, CDH7, CDH8, CDHR1, CDIP1, CDK14, CDON,
CDX4, CECR2, CELF4, CEND1, CEP170, CER1, CERKL, CERS1, CERS4, CFAP20DC, CFAP263, CFAP46, CFAP69, CFAP95, CFP, CGNL1, CH25H, CHD5, CHGA, CHGB, CHN1, CHRDL1, CHST1, CHST13, CHST2,
CHST4, CHST7, CHST8, CHST9, CHSY3, CIART, CILP2, CLCN1, CLCN4, CLGN, CLVS2, CMKLR1, CNFN, CNKSR2, CNKSR3, CNMD, CNNM1, CNR1, CNTN1, CNTN2, CNTN3, CNTNAP2, CNTNAP3, CNTNAP3B, CNTNAP3C,
COL11A1, COL11A2, COL13A1, COL14A1, COL18A1, COL22A1, COL23A1, COL26A1, COL2A1, COL4A4, COL5A2, COL5A3, COL6A2, COL7A1, COL9A1, COLGALT2, COX7A1, CP, CPEB1, CPNE9, CPT1A, CPT1C, CPXM1, CR1, CR1L,
CR2, CRABP1, CRMP1, CRTAC1, CRYBB1, CRYGD, CRYM, CSDC2, CSMD2, CSPG4, CSPG5, CTCFL, CTNNA2, CTNND2, CTSK, CTSL, CTSV, CUX2, CXADR, CXCL1, CXCL12, CXCL2, CXCL3, CXCL5, CXCL6,
CXCR4, CXXC5, CYBRD1, CYLD, CYP26A1, CYP27A1, CYP2B6, CYP2R1, CYP2S1, CYP2U1, CYP46A1, CYP4X1, CYTL1, CYYR1, DAGLA, DAPK2, DAZ1, DAZ2, DAZ3, DAZ4, DAZL, DBN1, DCAF12L1, DCAF12L2, DCC,
DCHS1, DCHS2, DCLK1, DCLK3, DCX, DDX25, DENND11, DENND2C, DENND5B, DEPTOR, DERL3, DGAT2, DHRS3, DIAPH2, DIPK2A, DISP3, DKK1, DLEC1, DLEU7, DLG2, DLG4, DLGAP1, DLGAP2, DLGAP3, DLK1,
DLL1, DLL3, DMRTA1, DNAH11, DNAH2, DNAJB5, DNER, DNM1, DNM3, DNMT3B, DOC2A, DOCK10, DOCK2, DOK5, DOK6, DOK7, DPEP1, DPEP3, DPF1, DPPA4, DPYSL4, DRAXIN, DRD4, DSCAM, DSCAML1,
DTNA, DTNB, DTWD2, DTX1, DTX3, DUSP2, DUSP26, DYDC2, DYNC1I1, DYRK3, DZANK1, DZIP1L, EBF2, EBF3, ECEL1, ECSCR, EDA, EDIL3, EDNRA, EEF2KMT, EFCAB6, EFEMP2, EFHC2, EGF, EGFLAM,
ELAVL3, ELFN1, ELN, EMID1, EMILIN1, EMILIN3, EML1, EMX1, ENHO, ENO3, ENPP2, EOMES, EPDR1, EPHA3, EPHA4, EPHA6, EPHA7, EPHB1, EPHB2, EPHX3, ERBB4, ERC2, ERG, ERICH2, ERMN,
ETNPPL, ETV1, EVA1C, EXOC3L2, F10, F13A1, F8, FA2H, FABP6, FAM107A, FAM110C, FAM124A, FAM124B, FAM131B, FAM13C, FAM167A, FAM174B, FAM184B, FAM20A, FAM20C, FAM221A, FAM227A, FAM227B, FAM43B, FAM53A,
FAM78B, FAM86B1, FAM86B2, FAT3, FAT4, FAXDC2, FBLL1, FBXL13, FBXO15, FBXO27, FGF10, FGF12, FGF13, FGF16, FGF17, FGF19, FGF2, FGF4, FGF8, FGFBP3, FKBP10, FLRT2, FLT4, FMN2, FN1,
FNDC1, FNDC4, FNDC5, FOXA2, FOXA3, FOXC2, FOXD3, FOXF1, FOXF2, FOXH1, FOXI2, FOXJ1, FOXO1, FOXP1, FOXQ1, FRAT1, FRAT2, FREM1, FRMD5, FRMPD4, FRY, FRZB, FSBP, FSCN1, FST,
FSTL4, FUT2, FUT2BP, FUT9, FXYD6, FXYD6P3, FXYD7, FZD3, FZD4, FZD7, FZD8, FZD9, GAB3, GABBR2, GABRA5, GABRB3, GABRQ, GAD1, GAL, GAL3ST3, GALNT12, GALNT13, GALNT16, GALNT17, GALNT5,
GAP43, GATA4, GATM, GCK, GCNT4, GDAP1, GDAP1L1, GDF3, GFPT2, GFRA1, GFRA2, GGT1, GGT2P, GGT3P, GGTLC1, GGTLC2, GGTLC3, GHRHR, GJA1, GJA4, GJC1, GJC3, GKAP1, GLI1, GLI2,
GLIPR1L1, GLIPR2, GLIS1, GLS2, GLT1D1, GNA14, GNAL, GNAO1, GNB3, GNG2, GNG4, GNGT2, GPC2, GPC3, GPC4, GPC6, GPM6B, GPR173, GPR176, GPR19, GPR27, GPR3, GPR55, GPR83, GPRIN2,
GPX2, GPX7, GRB14, GREB1, GRIA1, GRIA3, GRIA4, GRID2, GRIK3, GRIK4, GRIK5, GRIN2A, GRIN2B, GRM1, GRM2, GRM4, GRM8, GSC, GSG1, GSTM1, GSTM5, H2BC5, H3C13, H3C14, H3C15,
HAAO, HACD1, HAGHL, HAPLN3, HCN1, HCN4, HDAC9, HDGFL3, HECW1, HES3, HESX1, HEY2, HFM1, HHIP, HHLA1, HIF3A, HIPK2, HLA-DOA, HLTF, HMCN1, HMCN2, HMGB3, HMGN5, HNF1B, HOXB1,
HP, HPGDS, HPR, HPX, HRH3, HS3ST2, HS3ST3A1, HS3ST4, HS3ST5, HSPA12A, HSPA1L, HSPB2, HTR1A, HTR2C, HTR3A, HTR7, HYCC1, ID1, IDO1, IFITM1, IFITM2, IFITM3, IFT81, IGDCC3, IGFBP6,
IGFBPL1, IGLON5, IGSF1, IGSF21, IHH, IL12RB2, IL17RD, IL23A, IL7R, INHBE, INPP5F, INSM1, INSYN1, IQSEC2, IQSEC3, IRAK3, IRF4, IRS4, IRX1, IRX3, IRX5, ITGA4, ITGA7, ITGA9, ITGB5,
ITLN1, ITLN2, ITM2A, ITM2C, ITPRID1, JAKMIP2, JAKMIP3, JAM2, JAML, JARID2, JAZF1, JMJD1C, JMY, JPH1, JPH3, JPH4, KANSL1L, KATNAL2, KBTBD11, KCNA2, KCNAB2, KCNB1, KCND1, KCND2, KCNH8,
KCNIP3, KCNJ12, KCNJ18, KCNJ6, KCNJ8, KCNK10, KCNK12, KCNMA1, KCNMB1, KCNN2, KCNN3, KCNQ2, KCNQ3, KCNS3, KCNT2, KCTD6, KCTD8, KDR, KEL, KHDRBS2, KIAA0825, KIAA1958, KIF19, KIF1A, KIF21B,
KIF26B, KIF5A, KIF5C, KIRREL1, KIT, KIZ, KLF1, KLF7, KLHDC7A, KLHDC8A, KLHL13, KLHL14, KLHL3, KLK13, KLKB1, KNDC1, L1TD1, L3MBTL4, LAG3, LAMC3, LAMP5, LAPTM4B, LCA5L, LCK, LCTL,
LDB2, LDLRAD4, LEFTY1, LEFTY2, LFNG, LGI2, LHFPL1, LHFPL4, LHX1, LHX6, LIMD2, LINGO1, LINGO2, LKAAEAR1, LNP1, LOXL3, LOXL4, LPAR3, LPAR4, LPAR6, LPCAT1, LPL, LRAT, LRCH2, LRFN5,
LRGUK, LRIG1, LRRC17, LRRC2, LRRC20, LRRC34, LRRC3B, LRRC4, LRRC49, LRRC4B, LRRC55, LRRC75B, LRRC9, LRRCC1, LRRK2, LRRTM4, LSAMP, LYL1, LZTS1, MACROD2, MACROH2A2, MAD2L2, MAF, MAFB, MAGEB6,
MAGEB6B, MAGEE1, MAGI2, MAMDC2, MAMLD1, MANEA, MAP1B, MAP3K15, MAP3K21, MAP4K1, MAPK10, MAPK11, MAPK12, MAPK8, MARCHF11, MARCHF3, MARCKSL1, MARK1, MATK, MATN3, MATN4, MBTD1, MCC, MCF2, MCOLN3,
MCTP1, MDGA2, MDH1B, MEGF10, MEGF6, MEI4, MEIS3, MEIS3P1, MEIS3P2, MEX3A, MEX3B, MFAP2, MFAP3L, MFGE8, MGAT4C, MID2, MIPOL1, MIXL1, MKX, MLLT11, MLXIP, MMP10, MMP16, MMP23B, MMP24,
MMP25, MN1, MOBP, MPPED2, MRGPRF, MRO, MSANTD3-TMEFF1, MSC, MSI1, MUCL3, MYBPC2, MYH11, MYH2, MYL10, MYL4, MYMX, MYO3A, MYO3B, MYOCD, MYOZ3, MYRFL, MYRIP, MYSM1, N4BP3, NAALADL1,
NALF1, NALF2, NANOG, NANOGP1, NANOGP8, NAP1L2, NAP1L3, NBEA, NCAM1, NCAN, NCKAP5, NCR1, NCS1, NDNF, NDRG4, NDST3, NECAB1, NECAB2, NEFM, NEGR1, NELL2, NEO1, NETO1, NEURL1B, NEXMIF,
NEXN, NFASC, NFATC4, NFIA, NGEF, NGFR, NINL, NKAIN1, NKD1, NKX1-2, NME4, NMNAT3, NMRK2, NMU, NNAT, NODAL, NOS1, NOS1AP, NOTCH4, NOVA1, NOVA2, NOX4, NPAS1, NPAS4, NPR2,
NPTX2, NPTXR, NPW, NPY1R, NPY5R, NR1I2, NR5A2, NREP, NRG1, NRG2, NRG3, NRXN1, NT5M, NTM, NTN3, NTNG1, NTNG2, NTRK3, NTS, NUAK1, NUDT10, NUDT11, NUTM1, NYAP1, ODAD1,
ODAD2, OLFM1, OLFM2, OLFML2B, ONECUT2, OPCML, OR52A5, ORAI3, OSBP2, OSCAR, OTUD7A, OTX2, OXCT1, P2RX1, P2RX5, P2RY1, P3H3, PABPC1, PABPC3, PABPC4L, PAH, PAIP2B, PAK5, PALD1, PALS2,
PAMR1, PAPSS2, PAQR5, PARD6G, PAX6, PBX1, PBX3, PCBP4, PCDH10, PCDH11X, PCDH11Y, PCDH8, PCDHA11, PCDHA6, PCDHA8, PCDHB10, PCDHB14, PCDHB15, PCDHB5, PCDHB9, PCDHGA5, PCDHGA8, PCDHGB2, PCDHGB6, PCDHGB7,
PCED1B, PCNX2, PCOLCE, PCSK1, PCSK9, PDCD1, PDE1B, PDE1C, PDE3B, PDE4B, PDE5A, PDE6B, PDE6G, PDE7A, PDE9A, PDGFRA, PDGFRB, PDK1, PDK3, PDPN, PDZD4, PELI1, PELI2, PEX5L, PF4,
PF4V1, PFKFB3, PGAP4, PGBD5, PGM2L1, PHC1, PHF21B, PHF24, PIANP, PIF1, PIGM, PIK3R5, PIM1, PIM2, PIPOX, PKDCC, PKLR, PKNOX2, PLCH1, PLEKHB1, PLEKHG4, PLEKHO1, PLP1, PLPP1, PLPP2,
PLPPR1, PLPPR3, PLPPR4, PLPPR5, PLXNA4, PLXNB3, PLXNC1, PMAIP1, PMEPA1, PNMA3, PNMA8A, PNMA8B, PNMA8C, PNPLA5, PODN, PODXL2, POLN, POLR3G, PORCN, POU2AF3, POU2F2, POU3F1, POU5F1, POU5F1B, POU6F1,
PPFIA4, PPP1R16B, PPP1R17, PPP1R1A, PPP1R1B, PPP1R26, PPP1R3B, PPP1R3C, PPP2R2B, PPP2R2C, PPP4R4, PRB1, PRB2, PRB3, PRB4, PRDM11, PRDM14, PRDM16, PREX2, PRH1, PRH2, PRIMA1, PRKAR2B, PRKCB, PRKCG,
PRKG2, PROC, PROCA1, PRODH, PROK2, PROKR1, PROX1, PRR16, PRR18, PRR35, PRRT2, PRRX2, PRSS35, PRUNE2, PSD, PSD3, PSIP1, PTBP2, PTCH1, PTGER2, PTGES3L, PTGIS, PTGS1, PTK7, PTP4A3,
PTPN13, PTPN5, PTPRG, PTPRT, PTPRZ1, PTX3, PURG, PYGM, PYY, PYY3, QRFPR, RAB37, RAB39B, RAB3C, RADIL, RAI2, RAMP2, RAP1GAP2, RARG, RARRES2, RASD1, RASD2, RASGEF1A, RASL10A, RASL10B,
RASL12, RASSF4, RBFOX1, RBFOX3, RBMS3, RBPMS2, RCAN2, RCBTB2, RCN3, RCOR2, REEP2, RELN, RENBP, RESF1, RET, RFTN2, RGN, RGS17, RGS5, RGS6, RGS8, RHBDL3, RHEBL1, RHOQ, RIMKLA,
RIMS1, RIMS4, RIPOR3, ROBO2, ROBO3, ROR1, RORA, RORB, RTN1, RTP1, RUNDC3A, RUNX1T1, RYR2, SACK1E, SALL1, SALL2, SALL3, SALL4, SAMD3, SAMSN1, SARDH, SATB1, SATB2, SBK1, SCARF1,
SCG2, SCG3, SCG5, SCGB3A2, SCN4A, SCN4B, SCN8A, SCN9A, SCNN1A, SCUBE1, SEC14L5, SELENOP, SEMA3A, SEMA3E, SEMA3F, SEMA4A, SEMA5B, SEMA6B, SEMA6C, SEMG1, SEMG2, SEPHS1, SERTM1, SEZ6L2, SGCG,
SH2B3, SH2D3C, SH3BGR, SH3GL2, SH3RF3, SHC2, SHC3, SHF, SHH, SHISA2, SHISA3, SHISA7, SHISA9, SHISAL1, SHISAL2B, SIPA1L2, SIT1, SIX2, SKIL, SLC12A1, SLC13A5, SLC14A2, SLC16A14, SLC16A2, SLC16A7,
SLC16A9, SLC17A9, SLC22A2, SLC22A3, SLC24A2, SLC25A21, SLC25A48, SLC35E4, SLC35F1, SLC35F3, SLC38A4, SLC38A5, SLC45A3, SLC47A1, SLC47A2, SLC4A8, SLC51B, SLC5A9, SLC6A17, SLC7A14, SLC7A3, SLC8A2, SLC9A5, SLC9A9, SLCO1A2,
SLCO4C1, SLCO5A1, SLIT2, SLITRK2, SLITRK3, SLITRK4, SLITRK5, SMAD1, SMAD6, SMARCD3, SMCO4, SMIM10, SMIM10L2A, SMIM10L2B, SMIM24, SMO, SMOC1, SMPD3, SNAP25, SNCA, SNCAIP, SNCB, SNN, SNTG2, SNURF,
SNX21, SOBP, SORCS1, SORL1, SOX10, SOX12, SOX17, SOX18, SOX2, SOX21, SOX3, SOX4, SOX8, SP140, SP140L, SP4, SP5, SP8, SPATA13, SPATA16, SPATA17, SPATA6, SPIB, SPINK5, SPOCK1,
SPOCK2, SPOCK3, SPON1, SPRED1, SPRY1, SPRY2, SPSB4, SPTBN2, SPTSSB, SPX, SRSF12, SSC5D, SSTR1, ST3GAL2, ST3GAL5, ST6GAL1, ST6GAL2, ST6GALNAC3, ST6GALNAC5, ST8SIA2, ST8SIA3, ST8SIA5, STAC, STAC2, STAR,
STARD9, STC1, STEAP2, STK32B, STK33, STK39, STMN2, STOX2, STX1B, SULT1C2, SULT1C3, SULT1C4, SULT4A1, SUSD5, SV2A, SYN1, SYN3, SYNDIG1, SYNDIG1L, SYNGAP1, SYNGR3, SYNPO2, SYP, SYT1, SYT11,
SYT13, SYT14, SYT2, SYT3, SYT4, SYT9, TAFA4, TAFA5, TAGLN3, TBC1D16, TBKBP1, TBX15, TBX6, TBXAS1, TCEAL3, TCEAL5, TCN2, TEAD2, TECTA, TEK, TENM1, TENT5B, TERF1, TEX15, THBD,
THBS2, THBS4, THEMIS2, THSD7B, TIGD4, TLCD3B, TLL2, TLR2, TM6SF1, TMEFF1, TMEFF2, TMEM108, TMEM121B, TMEM132B, TMEM132D, TMEM145, TMEM150C, TMEM151A, TMEM151B, TMEM178A, TMEM178B, TMEM200C, TMEM229A, TMEM232, TMEM35A,
TMEM47, TMEM88, TMEM98, TMIE, TMSB15A, TMTC1, TNFAIP6, TNFRSF11A, TNFRSF11B, TNFRSF8, TNFSF11, TNMD, TNNC1, TNNC2, TNNI3, TNS2, TOX, TOX2, TOX3, TRABD2B, TRAF5, TRDMT1, TRDN, TRH, TRIB2,
TRIM36, TRIM46, TRIM54, TRIM71, TRO, TSGA10IP, TSHZ3, TSLP, TSPAN33, TSPAN7, TSPOAP1, TTBK1, TTC21B, TTC29, TTC39C, TTLL6, TTYH2, TUBA1A, TUBB2B, TUBB4A, TUNAR, TVP23A, TXNDC16, UCHL1, UGT3A1,
UGT3A2, UGT8, UNC13A, UNC5A, UNC5B, UNC5D, UNC79, UPK3B, USH2A, USP13, USP44, USP51, UST, UTF1, VANGL2, VASH1, VASH2, VAT1L, VCAN, VEPH1, VIL1, VIM, VIPR2, VRTN, VSIG10L,
VSNL1, VSTM2B, VSTM4, VWA2, VWCE, VWF, WASF3, WDR35, WDR54, WFDC1, WFIKKN1, WIF1, WIPF1, WIPF3, WNK3, WSCD2, XKR4, XKR5, YPEL1, ZBTB12, ZBTB46, ZCCHC12, ZCCHC18, ZCWPW1, ZDHHC15,
ZDHHC22, ZFAND4, ZFHX2, ZFP92, ZFPM2, ZFR2, ZFYVE28, ZGRF1, ZIC2, ZIC3, ZIC5, ZIK1, ZKSCAN7, ZMAT1, ZMAT4, ZMYM2, ZNF219, ZNF239, ZNF25, ZNF280C, ZNF385B, ZNF423, ZNF469, ZNF48, ZNF483,
ZNF608, ZNF618, ZNF667, ZNF711, ZNF775, ZNF852, ZSCAN10, ZSCAN2, ZSWIM3, ZSWIM5
